Compounds and their targets, Probes & Drugs
Organism: Homo sapiens
Each line gives the genes, then the name.

ELANE (covalent) -> PD136611
ELANE (covalent) -> PD136613
ELANE (covalent) -> PD136615
ELANE (covalent) -> PD136617
ELANE (covalent) -> PD136619
ELANE (covalent) -> PD136621
ELANE (covalent) -> PD136623
ELANE (covalent) -> PD136625
ELANE (covalent) -> PD136627
ELANE (covalent); CELA2A (covalent) -> PD134899
ELANE (covalent); CELA2A (covalent) -> PD134901
ELANE (covalent); CELA2A (covalent) -> PD134903
ELANE (covalent); CELA2A (covalent) -> PD134905
ELANE (covalent); CELA2A (covalent) -> PD134907
ELANE (covalent); CELA2A (covalent) -> PD134909
ELANE (covalent); CELA2A (covalent) -> PD134911
ELANE (covalent); CELA2A (covalent) -> PD134913
ELANE (covalent); CELA2A (covalent) -> PD134915
ELANE (covalent); CELA2A (covalent) -> PD134917
ELANE (covalent); CELA2A (covalent) -> PD134919
ELANE (covalent); CELA2A (covalent) -> PD134921
ELANE (covalent); CELA2A (covalent) -> PD134923
ELANE (covalent); CELA2A (covalent) -> PD134925
ELANE (covalent); CELA2A (covalent) -> PD134927
ELANE (covalent); CELA2A (covalent) -> PD134929
ELANE (covalent); CELA2A (covalent) -> PD134931
ELANE (covalent); CELA2A (covalent) -> PD134933
ELANE (covalent); CELA2A (covalent) -> PD134935
ELANE (covalent); CELA2A (covalent) -> PD134937
ELANE (covalent); CELA2A (covalent) -> PD134939
ELANE (covalent); CELA2A (covalent) -> PD134941
ELANE (covalent); CELA2A (covalent) -> PD134943
ELANE (covalent); CELA2A (covalent) -> PD134945
ELANE (covalent); CELA2A (covalent) -> PD134947
ELANE (covalent); CELA2A (covalent) -> PD134949
ELANE (covalent); CELA2A (covalent) -> PD134951
ELANE (covalent); CELA2A (covalent) -> PD134953
ELANE (covalent); CELA2A (covalent) -> PD134955
ELANE (covalent); CELA2A (covalent) -> PD134957
ELANE (covalent); CELA2A (covalent) -> PD134959
